Pongo abelii: curated Gene Ontology annotations (part 12 of 20)
Source: UniProt-GOA
Evidence codes: IC inferred by curator; IDA direct assay; ISS sequence or structural similarity; NAS non-traceable author statement; ND no data

cytoplasm (cellular component, GO:0005737)
- RPL9 (Large ribosomal subunit protein uL6): located in, ISS
- WDR6: located in, ISS
- GTPBP1: located in, ISS
- RBM14: located in, ISS
- HSPD1: located in, ISS
- EEF1A1: located in, ISS
- KLHDC8B: located in, ISS
- G3BP2: located in, ISS
- DKFZp459G1317: located in, ISS
- DDX5: located in, ISS
- FGF13: located in, ISS
- CNDP2 (Cytosolic non-specific dipeptidase): located in, ISS
- DESI2 (Deubiquitinase DESI2): located in, ISS
- GARS1: located in, ISS
- EPS8L2: located in, ISS
- PTGES3 (Prostaglandin E synthase 3): located in, ISS
- RAB28: located in, ISS
- PRDX2 (Peroxiredoxin-2): located in, ISS
- NAP1L1: located in, ISS
- RPL23 (Large ribosomal subunit protein uL14): located in, ISS
- MACIR: located in, ISS
- YWHAB: located in, ISS
- RNF2: located in, ISS; is active in, ISS
- ASPA (Aspartoacylase): located in, ISS
- DDX6: located in, ISS
- SRP54: located in, ISS
- Pacsin1: located in, ISS
- FARSB: located in, ISS
- ARL4D (ADP-ribosylation factor-like protein 4D): located in, ISS
- RPS24: located in, ISS
- STEEP1: located in, ISS
- CBR1: located in, ISS
- MORN4: located in, ISS
- ACTA1: located in, ISS (part of mesenchymal stem cell)
- KEAP1: located in, ISS
- EIF1 (Eukaryotic translation initiation factor 1): located in, ISS
- TRNAU1AP (tRNA selenocysteine 1-associated protein 1): located in, ISS
- BECN1: located in, ISS
- RNF128 (E3 ubiquitin-protein ligase RNF128): located in, ISS
- ARMC1 (Armadillo repeat-containing protein 1): located in, ISS
- MBTPS2: located in, ISS
- NMNAT2: located in, ISS
- CCND1: located in, ISS
- MKKS: located in, ISS
- NEDD4L: located in, ISS
- CCT4: located in, ISS
- STX19 (Syntaxin-19): located in, ISS
- MMP14: located in, ISS
- TRMT11 (tRNA (guanine(10)-N(2))-methyltransferase TRMT11): located in, ISS; is active in, ISS
- NMD3 (60S ribosomal export protein NMD3): located in, ISS
- CYFIP2: located in, ISS
- WDR77 (Methylosome protein WDR77): located in, ISS
- WARS1 (Tryptophan--tRNA ligase, cytoplasmic): located in, ISS
- BCDIN3D: located in, ISS
- RAB1B: located in, ISS
- PKM: located in, ISS
- RPAP2: located in, ISS
- SRBD1: located in, ISS
- RABEP2 (Rab GTPase-binding effector protein 2): located in, ISS
- RPS27: located in, ISS
- DKFZp459F079: located in, ISS
- HINT3 (Adenosine 5'-monophosphoramidase HINT3): located in, ISS
- UBP5 (Ubiquitin carboxyl-terminal hydrolase 5): located in, ISS
- RPL31 (Large ribosomal subunit protein eL31): located in, ISS
- ETF1: located in, ISS
- Q5R9Q8: located in, ISS
- RPL41 (Small ribosomal subunit protein eS32): located in, ISS
- HARS1: located in, ISS
- AHCYL2 (S-adenosylhomocysteine hydrolase-like protein 2): located in, ISS
- EIF5A2 (Eukaryotic translation initiation factor 5A-2): located in, ISS
- DKFZp469O1635: located in, ISS
- ABHD14B (Putative protein-lysine deacylase ABHD14B): located in, ISS
- EIF2S1: located in, ISS
- SEPSECS: located in, ISS
- TTLL5 (Tubulin polyglutamylase TTLL5): located in, ISS
- RPS3 (Small ribosomal subunit protein uS3): located in, ISS
- RAF1 (RAF proto-oncogene serine/threonine-protein kinase): located in, ISS
- PISD: located in, ISS
- CXADR: located in, ISS
- PRMT5: located in, ISS
- PRKCI: located in, ISS
- HNRNPK: located in, ISS
- ARL6IP5: located in, ISS
- BRCC3: located in, ISS
- SENP1: located in, ISS
- HDAC3: located in, ISS
- CIRBP: located in, ISS
- RNF8: located in, ISS
- TPD52L2 (Tumor protein D54): located in, ISS
- ILK: located in, ISS
- NOX4 (NADPH oxidase 4): located in, ISS
- SNAP29: located in, ISS
- FERRY3: located in, ISS
- AKR1C3: located in, ISS
- TAX1BP1 (Tax1-binding protein 1 homolog): located in, ISS
- NME1: located in, ISS
- ARRDC3 (Arrestin domain-containing protein 3): located in, ISS
- PIP4K2C: located in, ISS
- SERPINB6 (Serpin B6): located in, ISS
- ACTC1: located in, ISS (part of mesenchymal stem cell)
- RPS29: located in, ISS
- RBM22: located in, ISS
- SART3: located in, ISS
- NXF1: located in, ISS
- ACTR3: located in, ISS
- BABAM2: located in, ISS
- MARCHF7: located in, ISS
- RGN: located in, ISS
- LSM12 (Protein LSM12): located in, ISS
- NBR1: located in, ISS
- WDR48: located in, ISS
- NMT1: located in, ISS
- PARN: located in, ISS
- ANAPC16: located in, ISS
- NCS1: located in, ISS
- RPL37A (Large ribosomal subunit protein eL43): located in, ISS
- LSM14A: located in, ISS
- UBE2L3: located in, ISS
- MEF2C: located in, ISS
- SEPTIN4: located in, ISS
- SNAP25: located in, ISS
- IMPA1 (Inositol monophosphatase 1): located in, ISS
- SMAD2: located in, ISS
- AARS1: is active in, ISS
- PUM1: located in, ISS
- RPL8 (Large ribosomal subunit protein uL2): located in, ISS
- TRAPPC2 (Trafficking protein particle complex subunit 2): located in, ISS
- FNIP2: located in, ISS
- MIMS1 (Mitochondrial inner membrane scaffold 1): located in, ISS
- SYT1: located in, ISS
- COPS4: located in, ISS
- ITGB1BP1: located in, ISS
- DHX30: located in, ISS
- COMMD2 (COMM domain-containing protein 2): located in, ISS
- PYROXD1: located in, ISS
- PHYHIP: located in, ISS
- GCA (Grancalcin): located in, ISS
- CCT5: located in, ISS
- ACE2: located in, ISS
- TRIB2: located in, ISS
- SESN2: located in, ISS
- CAND1: located in, ISS
- EIF5B (Eukaryotic translation initiation factor 5B): located in, ISS
- TRIM35 (E3 ubiquitin-protein ligase TRIM35): located in, ISS
- PLIN3: located in, ISS
- CPEB1: located in, ISS
- MOB4: located in, ISS
- PKP4: located in, ISS
- P33MONOX (Putative monooxygenase p33MONOX): located in, ISS
- AZI2 (5-azacytidine-induced protein 2): located in, ISS
- CHP1: located in, ISS
- ARRB2: located in, ISS
- RPL4 (Large ribosomal subunit protein uL4): located in, ISS
- SBDS: located in, ISS
- CRYL1 (Lambda-crystallin homolog): located in, ISS
- NR4A2: located in, ISS
- HBS1L: located in, ISS
- JMJD6: located in, ISS
- RFX2: located in, ISS
- DDX42: located in, ISS
- USP20: located in, ISS
- LYPLA1: located in, ISS
- KLHL20: located in, ISS
- NAA50: located in, ISS
- RAB29: located in, ISS
- RPS6KA5: located in, ISS
- NRBF2 (Nuclear receptor-binding factor 2): located in, ISS
- CRADD: located in, ISS
- SDE2: located in, ISS
- DENR (Density-regulated protein): located in, ISS; is active in, ISS
- RPL19 (Large ribosomal subunit protein eL19): located in, ISS
- TRIM5: located in, ISS
- CDADC1: located in, ISS
- TNFAIP1: located in, ISS
- CPNE6: located in, ISS
- EID1 (EP300-interacting inhibitor of differentiation 1): located in, ISS
- RPL7 (Large ribosomal subunit protein uL30): located in, ISS
- SNX17: located in, ISS
- RPL35A (Large ribosomal subunit protein eL33): located in, ISS
- EEF2: located in, ISS
- SOX6: located in, ISS
- RUFY3: located in, ISS
- YTHDC2: located in, ISS
- SNX14 (Sorting nexin-14): located in, ISS
- DUSP18: located in, ISS
- HSPH1 (Heat shock protein 105 kDa): located in, ISS
- RPL11: located in, ISS
- ARMC8 (Armadillo repeat-containing protein 8): located in, ISS
- USP46: located in, ISS
- CCAR2: located in, ISS
- SIK2: located in, ISS
- WDR37: located in, ISS
- CUL7: located in, ISS
- NUDT21: located in, ISS
- CAV1: located in, ISS
- TXNRD1 (Thioredoxin reductase 1, cytoplasmic): located in, ISS
- CCT8: located in, ISS
- RAE1: located in, ISS
- BTBD10: located in, ISS
- GAPDH: located in, ISS
- PELO: located in, ISS
- PTP4A1 (Protein tyrosine phosphatase type IVA 1): located in, ISS
- GNPDA1: located in, ISS
- USP4: located in, ISS
- INTS3: located in, ISS
- RPS15 (Small ribosomal subunit protein uS19): located in, ISS
- PIK3C2A: located in, ISS
- NR3C1: located in, ISS
- CHI3L1: located in, ISS
- METTL21A (Protein N-lysine methyltransferase METTL21A): located in, ISS
- TAOK3: located in, ISS
- GAP43 (Neuromodulin): located in, ISS
- BHLHE40: located in, ISS
- SUMO1: located in, ISS
- TES: located in, ISS
- COPS3 (COP9 signalosome complex subunit 3): located in, ISS
- SGIP1: located in, ISS
- TMEM196: located in, ISS
- RXRG (Retinoic acid receptor RXR-gamma): located in, ISS
- WWOX: located in, ISS
- OXSR1: located in, ISS
- PRKAA1: located in, ISS
- FARSA: located in, ISS
- SHOC2: located in, ISS
- CNEP1R1: located in, ISS
- HNRNPA2B1: located in, ISS
- SEPHS1: located in, ISS
- MTMR2: located in, ISS
- DPYD: located in, ISS
- NIT2 (Omega-amidase NIT2): located in, ISS
- CRYAB: located in, ISS
- TSC22D1: located in, ISS
- YWHAG: located in, ISS
- RTRAF: located in, ISS
- DCUN1D3: located in, ISS
- BMAL1: located in, ISS
- CPSF6: located in, ISS
- ALDH9A1: located in, ISS
- METTL6 (tRNA N(3)-cytidine methyltransferase METTL6): located in, ISS
- GNAI1: located in, ISS
- MKLN1: located in, ISS
- SRSF1: located in, ISS
- ATP1A2 (Sodium/potassium-transporting ATPase subunit alpha-2): located in, ISS
- FTL: located in, ISS
- PYCR2: located in, ISS
- ATXN10: located in, ISS
- HDAC5: located in, ISS
- SHMT1: located in, ISS
- MX1 (Interferon-induced GTP-binding protein Mx1): located in, ISS
- ARHGAP45 (Rho GTPase-activating protein 45): located in, ISS
- XPNPEP3 (Xaa-Pro aminopeptidase 3): located in, ISS
- ACTN4: located in, ISS
- GSTP1: located in, ISS
- RANBP3 (Ran-binding protein 3): located in, ISS
- RPS20 (Small ribosomal subunit protein uS10): located in, ISS
- RNF34: located in, ISS
- RPS15A: located in, ISS
- PANK4 (4'-phosphopantetheine phosphatase): located in, ISS
- RPL36 (Large ribosomal subunit protein eL36): located in, ISS
- PSMA7 (Proteasome subunit alpha type-7): located in, ISS
- GPI: located in, ISS
- ATP6V1A: located in, ISS
- MMUT (Methylmalonyl-CoA mutase, mitochondrial): located in, ISS
- CDK5RAP3: located in, ISS
- NAA35: located in, ISS
- HNMT: located in, ISS
- ATG5: located in, ISS
- VPS26B (Vacuolar protein sorting-associated protein 26B): located in, ISS
- CDH13 (Cadherin-13): located in, ISS
- BIRC5: located in, ISS
- HSPA5: located in, ISS
- UBQLN1: located in, ISS
- AQP1: located in, ISS
- SEPTIN2: located in, ISS
- TCHP: located in, ISS
- ILDR1: located in, ISS
- ASB8 (Ankyrin repeat and SOCS box protein 8): located in, ISS
- NOL12 (Nucleolar protein 12): located in, ISS
- ANXA1: located in, ISS
- KAT5: located in, ISS
- DAZAP2: located in, ISS
- AKTIP: located in, ISS
- MME: located in, ISS
- ATG16L1: located in, ISS
- STRADA: located in, ISS
- ACP1 (Low molecular weight phosphotyrosine protein phosphatase): located in, ISS
- CDK1: located in, ISS
- ILF2: located in, ISS
- SAP18: located in, ISS
- SIKE1: located in, ISS
- DKFZp469E0314: located in, ISS (part of mesenchymal stem cell)
- PSMB5 (Proteasome subunit beta type-5): located in, ISS
- COPS6 (COP9 signalosome complex subunit 6): located in, ISS
- KPNA1 (Importin subunit alpha-5): located in, ISS
- PRDX3 (Thioredoxin-dependent peroxide reductase, mitochondrial): located in, ISS
- DYM: located in, ISS
- SIRT2: located in, ISS
- NOP56: located in, ISS
- DCP1B (mRNA-decapping enzyme 1B): located in, ISS
- STYX: located in, ISS
- CDH1: located in, ISS
- FMR1: located in, ISS
- RPS19: located in, ISS
- ZW10 (Centromere/kinetochore protein zw10 homolog): located in, ISS
- FTO: located in, ISS
- MAEA (E3 ubiquitin-protein transferase MAEA): located in, ISS
- PLAAT3: located in, ISS
- PEX19: located in, ISS
- TBCC: located in, ISS
- SRRT: located in, ISS
- PRKAA2: located in, ISS
- ARMCX3 (Armadillo repeat-containing X-linked protein 3): located in, ISS
- GFAP: located in, ISS
- PSMC2: located in, ISS
- BEX4: located in, ISS
- MAPRE1: located in, ISS
- RIC8A: located in, ISS
- LBR: located in, ISS
- DHX35: located in, ISS
- DTX3: located in, ISS
- BANF1: located in, ISS
- DKFZp469M2229: located in, ISS
- YWHAZ: located in, ISS
- HSP90AB1: located in, ISS
- YARS1 (Tyrosine--tRNA ligase, cytoplasmic): located in, ISS
- LBH: located in, ISS
- TEX10: located in, ISS
- MTHFD1: located in, ISS
- RBM47 (RNA-binding protein 47): located in, ISS
- SND1 (Staphylococcal nuclease domain-containing protein 1): located in, ISS
- SMAD5: located in, ISS
- SEPTIN10 (Septin-10): located in, ISS
- FLCN: located in, ISS
- PRXL2B: located in, ISS (part of motor neuron; part of ventral root of spinal cord; part of glial cell; part of spinal cord; part of dorsal horn of spinal cord) PMID:18006499
- RHOA: located in, ISS
- DYNC1I2 (Cytoplasmic dynein 1 intermediate chain 2): located in, ISS
- MTM1: located in, ISS
- CRBN: located in, ISS
- RPL10: located in, ISS
- CPQ: located in, ISS
- DDX1: located in, ISS
- UFM1: located in, ISS
- PABPC1: located in, ISS
- HMGCS1 (Hydroxymethylglutaryl-CoA synthase, cytoplasmic): located in, ISS
- TSN (Translin): located in, ISS
- CLOCK: located in, ISS
- PSMA1 (Proteasome subunit alpha type-1): located in, ISS
- NME2: located in, ISS
- TXNIP: located in, ISS
- DKFZp459N168: located in, ISS
- NUCB1: located in, ISS
- DKFZp459D206: located in, ISS
- BMI1: located in, ISS
- IL33: located in, ISS
- ZNF574: located in, ISS
- PHB2: located in, ISS
- HINT1: located in, ISS
- SMN1: located in, ISS
- STK38: located in, ISS
- BABAM1: located in, ISS
- CTNNA2: located in, ISS
- DCAF8: located in, ISS
- ID2: located in, ISS
- MT2: located in, ISS
- UFSP2: located in, ISS
- RPL13A: located in, ISS
- CSE1L (Exportin-2): located in, ISS
- CMTR2: located in, ISS
- PCMTD1: located in, ISS
- QTRT2 (Queuine tRNA-ribosyltransferase accessory subunit 2): located in, ISS
- SRPK1: located in, ISS
- UBE3D (E3 ubiquitin-protein ligase E3D): located in, ISS
- SENP2: located in, ISS
- HSPA8: located in, ISS
- SRP19 (Signal recognition particle 19 kDa protein): located in, ISS
- OGFOD1: located in, ISS
- PRDX6 (Peroxiredoxin-6): located in, ISS
- MLF1: located in, ISS
- CHMP7: located in, ISS
- TNFAIP8: located in, ISS
- HPN: located in, ISS
- DDX24 (ATP-dependent RNA helicase DDX24): located in, ISS
- NUDT12: located in, ISS
- ARHGEF9 (Rho guanine nucleotide exchange factor 9): located in, ISS
- ATP6V1B2: located in, ISS
- UBA5: located in, ISS; located in, ISS PMID:26872069
- CELF2 (CUGBP Elav-like family member 2): located in, ISS
- ANXA2 (Annexin A2): located in, ISS
- A1CF: located in, ISS
- ACTR2: located in, ISS
- GRB2: located in, ISS
- TAFA2: located in, ISS
- MAPK6: located in, ISS
- ATG4A: located in, ISS
- DNAJB4: located in, ISS
- PNPT1: located in, ISS
- EIF2D (Eukaryotic translation initiation factor 2D): located in, ISS
- RPL27A (Large ribosomal subunit protein uL15): located in, ISS
- FTH1: located in, ISS
- PJA2: located in, ISS
- YTHDF3: located in, ISS
- CXXC5: located in, ISS
- S100A1 (Protein S100-A1): located in, ISS
- CNBP: located in, ISS
- PDCL3 (Phosducin-like protein 3): located in, ISS
- INTS11: located in, ISS
- MTMR12 (Myotubularin-related protein 12): located in, ISS
- PCMTD2 (Protein-L-isoaspartate O-methyltransferase domain-containing protein 2): located in, ISS
- MTMR7 (Phosphatidylinositol-3-phosphate phosphatase MTMR7): located in, ISS
- PIK3R1: located in, ISS
- AP1G1: located in, ISS
- SARS1: located in, ISS
- UBE4A (Ubiquitin conjugation factor E4 A): located in, ISS
- GPD1 (Glycerol-3-phosphate dehydrogenase [NAD(+)], cytoplasmic): located in, ISS
- FNIP1: located in, ISS
- RAB8A: located in, ISS
- SH3GLB1: located in, ISS
- CPNE3: located in, ISS
- MBNL2: located in, ISS
- DHX9: located in, ISS
- CCT7: located in, ISS
- RBPJ: located in, ISS
- CDCA8: located in, ISS
- DKFZp468D0111: located in, ISS
- SPRED2: located in, ISS
- EMC2: located in, ISS
- ELMO2: located in, ISS
- TRIM16: located in, ISS
- STK36: located in, ISS
- RMDN3: located in, ISS
- PLA2G4A: located in, ISS
- RPL15 (Large ribosomal subunit protein eL15): located in, ISS
- TGFB1: located in, ISS
- HSPB8 (Heat shock protein beta-8): located in, ISS
- CARD8: located in, ISS
- HSPA9: located in, ISS
- DDIT4L (DNA damage-inducible transcript 4-like protein): located in, ISS
- SMYD4: located in, ISS
- DIS3L (DIS3-like exonuclease 1): located in, ISS
- RAN: located in, ISS
- LGI1: located in, ISS
- IGF2BP2: located in, ISS
- DPH3: located in, ISS
- DDB1: located in, ISS

cytoplasmic dynein complex (cellular component, GO:0005868)
- DYNLT3: part of, ISS
- SNX4: part of, ISS

cytoplasmic exosome (RNase complex) (cellular component, GO:0000177)
- GTPBP1: part of, ISS
- DIS3L: part of, ISS

cytoplasmic microtubule (cellular component, GO:0005881)
- GRAMD2B (GRAM domain-containing protein 2B): located in, ISS
- SERP1 (Stress-associated endoplasmic reticulum protein 1): located in, ISS
- BIRC5: located in, ISS
- CYLD: colocalizes with, ISS
- ARL3: located in, ISS

cytoplasmic ribonucleoprotein granule (cellular component, GO:0036464)
- DDX6: located in, ISS
- SQSTM1: located in, ISS
- TRIM5: located in, ISS
- FMR1: located in, ISS
- SMN1: located in, ISS
- DHX9: located in, ISS

cytoplasmic side of endoplasmic reticulum membrane (cellular component, GO:0098554)
- ALG1: is active in, ISS

cytoplasmic side of plasma membrane (cellular component, GO:0009898)
- PKP4: located in, ISS
- FARP1: located in, ISS
- GNAI1: located in, ISS
- ALOX15: located in, ISS
- RHOA: located in, ISS

cytoplasmic side of rough endoplasmic reticulum membrane (cellular component, GO:0098556)
- RPS29: located in, ISS

cytoplasmic stress granule (cellular component, GO:0010494)
- DDX6: located in, ISS
- EIF2S1: located in, ISS
- CIRBP: located in, ISS
- LSM14A: located in, ISS
- DAZAP2: located in, ISS
- FMR1: is active in, ISS
- G3BP1: is active in, ISS
- DDX1: located in, ISS
- PABPC1: located in, ISS
- OGFOD1: located in, ISS
- YTHDF3: located in, ISS
- IGF2BP2: located in, ISS

cytoplasmic vesicle (cellular component, GO:0031410)
- KLC1 (Kinesin light chain 1): located in, ISS
- MPEG1: located in, ISS
- WDR72 (WD repeat-containing protein 72): located in, ISS
- SLC30A9: located in, ISS
- RHCG: located in, ISS
- WLS: located in, ISS
- SNX17: located in, ISS
- TBC1D23: located in, ISS
- HYAL3: located in, ISS
- ADD2: located in, ISS
- KCNK1: located in, ISS
- RAB7A: located in, ISS
- ECPAS (Proteasome adapter and scaffold protein ECM29): located in, ISS
- Kiaa0319l (Dyslexia-associated protein KIAA0319-like protein): located in, ISS
- GBP6: located in, ISS
- DMTN: located in, ISS
- IST1 (IST1 homolog): located in, ISS

cytoplasmic vesicle membrane (cellular component, GO:0030659)
- NMNAT2: located in, ISS
- ZDHHC13: located in, ISS
- MPEG1: located in, ISS
- IYD: located in, ISS
- GABRA2: located in, ISS
- VOPP1 (WW domain binding protein VOPP1): located in, ISS
- WLS: located in, ISS
- SNX17: located in, ISS
- ENTPD7: located in, ISS
- CLIC4: located in, ISS
- LAMP5 (Lysosome-associated membrane glycoprotein 5): located in, ISS
- C2CD5: located in, ISS
- NSG1: located in, ISS
- GABRG2: located in, ISS
- ANXA1: located in, ISS
- FZD6: located in, ISS
- SLC39A13: located in, ISS
- GABRA1: located in, ISS
- RAB11A: located in, ISS
- GABARAPL1: located in, ISS

cytoskeleton (cellular component, GO:0005856)
- ACTB: located in, ISS
- ITGB1BP1: located in, ISS
- PKP4: located in, ISS
- IGF2BP2: located in, ISS

cytosol (cellular component, GO:0005829)
- GTPBP1: located in, ISS
- CNDP2: is active in, ISS
- SKP1: located in, ISS
- EIF4EBP1 (Eukaryotic translation initiation factor 4E binding protein 1): located in, ISS
- CLNS1A: located in, ISS
- SIRT5: located in, ISS
- NFS1: located in, ISS
- WDR77: located in, ISS
- PCK1: located in, ISS
- PRMT5: located in, ISS
- PRKCI: located in, ISS
- RNF146: located in, ISS
- HDAC3: located in, ISS
- SPG21 (Maspardin): located in, ISS
- WDR91: located in, ISS
- MARCHF7: located in, ISS
- PPIP5K1: located in, ISS
- NBR1: located in, ISS
- AKR1A1: part of, ISS
- FGF1: located in, ISS
- SH3BGRL3: located in, ISS
- ITGB1BP1: located in, ISS
- CASTOR1: located in, ISS
- CRYL1: located in, ISS
- CMBL (Carboxymethylenebutenolidase homolog): located in, ISS
- NAA50: located in, ISS
- RIPK3: located in, ISS
- SNX17: located in, ISS
- BLOC1S1: located in, ISS
- CAPN1: located in, ISS
- FARP1: located in, ISS
- GAPDH: located in, ISS
- RARS1: located in, ISS
- MTMR2: located in, ISS
- DPYD: located in, ISS
- MKLN1: located in, ISS
- SHMT1: located in, ISS
- PSMF1: located in, ISS
- GBA3: located in, ISS
- STMN3 (Stathmin-3): located in, ISS
- DIABLO (Diablo IAP-binding mitochondrial protein): located in, ISS
- SEC23A: located in, ISS
- ALOX15: located in, ISS
- PGK1 (Phosphoglycerate kinase 1): located in, ISS
- ATP6V1A: located in, ISS
- CRYZ: located in, ISS
- AASDHPPT: located in, ISS
- FAHD1: located in, ISS
- BIRC5: located in, ISS
- HSPA5: located in, ISS
- DKFZp469D0239: located in, ISS
- NUTF2: located in, ISS
- PITPNB: located in, ISS
- HSPA14 (Heat shock 70 kDa protein 14): located in, ISS
- SIRT2: located in, ISS
- AKR1C1: located in, ISS
- KLHL3: located in, ISS
- PLAAT3: located in, ISS
- INMT: located in, ISS
- DKFZp459G151: located in, ISS
- GMPS (GMP synthase [glutamine-hydrolyzing]): located in, ISS
- FERMT1: located in, ISS
- MOCS2: located in, ISS
- PGM2 (Phosphopentomutase): located in, ISS
- YARS1: is active in, ISS
- DPYSL2: located in, ISS
- RHOA: located in, ISS
- DDX1: located in, ISS
- PTER: is active in, ISS
- SNCA (Alpha-synuclein): located in, ISS
- CLOCK: located in, ISS
- ABHD5: located in, ISS
- SMN1: located in, ISS
- ANGEL1: located in, ISS
- SMG6: located in, ISS
- CYLD: located in, ISS
- RAB7A: located in, ISS
- IFI16 (Gamma-interferon-inducible protein 16): colocalizes with, ISS
- NT5C2: part of, ISS
- ATP6V1B2: located in, ISS
- CNBP: located in, ISS
- ECHDC1 (Ethylmalonyl-CoA decarboxylase): located in, ISS
- DKFZp469O1525: located in, ISS
- UBL4A: located in, ISS
- PPIP5K2: located in, ISS
- SARS1: located in, ISS
- ALDH1L1: located in, ISS
- DNM1L: located in, ISS
- ELMO2: located in, ISS
- SERF2 (Small EDRK-rich factor 2): located in, ISS
- DMTN: located in, ISS

cytosolic [4Fe-4S] assembly targeting complex (cellular component, GO:0097361)
- CIAO3: part of, ISS

cytosolic large ribosomal subunit (cellular component, GO:0022625)
- RPL10: part of, ISS

cytosolic small ribosomal subunit (cellular component, GO:0022627)
- RPS29: part of, ISS

dendrite (cellular component, GO:0030425)
- FGF13: located in, ISS
- PLK2: located in, ISS
- SEPTIN4: located in, ISS
- ZFYVE27: located in, ISS
- CPNE6: located in, ISS
- TMEM185A (Transmembrane protein 185A): located in, ISS
- RUFY3: located in, ISS
- FARP1: located in, ISS
- NSG1: located in, ISS
- MME: located in, ISS
- KPNA1: located in, ISS
- FMR1: located in, ISS

dendrite membrane (cellular component, GO:0032590)
- LAMP5: located in, ISS
- SGCE: located in, ISS

dendritic filopodium (cellular component, GO:1902737)
- FMR1: located in, ISS

dendritic spine (cellular component, GO:0043197)
- FMR1: located in, ISS
- CTTNBP2: located in, ISS
- CAMK2A: located in, ISS

dendritic tree (cellular component, GO:0097447)
- ELOVL5: located in, ISS

dense body (cellular component, GO:0097433)
- ACTB: located in, ISS

desmosome (cellular component, GO:0030057)
- PKP4: located in, ISS
- CDH1: located in, ISS
- CDH2: located in, ISS

deuterosome (cellular component, GO:0098536)
- PLK4: located in, ISS

dynein axonemal particle (cellular component, GO:0120293)
- HSP90AB1: located in, ISS

early endosome (cellular component, GO:0005769)
- NAPEPLD: located in, ISS
- RABEP2: located in, ISS
- TM9SF4: located in, ISS
- FERRY3: located in, ISS
- NIPA2: located in, ISS
- ARRDC3: located in, ISS
- SNX16: located in, ISS
- PSEN1: located in, ISS
- SNX4: located in, ISS; is active in, ISS
- SNX17: located in, ISS
- PTP4A1: located in, ISS
- RABGAP1L: located in, ISS
- HYAL3: located in, ISS
- CFTR: located in, ISS
- MAPKAP1: is active in, ISS
- VPS26B: located in, ISS
- ANXA1: located in, ISS
- PRDX3: located in, ISS
- Washc2: located in, ISS
- TMEM230: located in, ISS
- SNX3: located in, ISS
- MMGT1: located in, ISS
- CLCN3: located in, ISS
- PARM1: located in, ISS

early endosome membrane (cellular component, GO:0031901)
- NAPEPLD: located in, ISS
- SLC31A1: located in, ISS
- TMEM63A: located in, ISS
- RAB5B: located in, ISS
- CMTM6: located in, ISS
- PLD3: located in, ISS
- WDR91: located in, ISS
- RAB5C: located in, ISS
- PSEN1: located in, ISS
- SLC39A14: located in, ISS
- RAB14: located in, ISS
- WLS: located in, ISS
- SNX4: located in, ISS; is active in, ISS
- MTMR2: located in, ISS
- SNX6: located in, ISS
- CLIP3: located in, ISS
- CFTR: located in, ISS
- MAPKAP1: located in, ISS
- LAMP5: located in, ISS
- NSG1: located in, ISS
- ANXA1: located in, ISS
- VAMP8: located in, ISS
- EHD1: located in, ISS
- Washc2: located in, ISS
- MR1: located in, ISS
- STX12: located in, ISS
- ARL8B: located in, ISS
- MMGT1: located in, ISS
- CLCN3: located in, ISS

early phagosome (cellular component, GO:0032009)
- SNX3: located in, ISS

endocytic vesicle (cellular component, GO:0030139)
- ARRB2: located in, ISS
- ECPAS: located in, ISS

endocytic vesicle membrane (cellular component, GO:0030666)
- RAB11A: located in, ISS

endolysosome (cellular component, GO:0036019)
- RAP2A: located in, ISS
- RUFY3: located in, ISS

endolysosome membrane (cellular component, GO:0036020)
- ATG16L1: is active in, ISS

endomembrane system (cellular component, GO:0012505)
- LZTR1: located in, ISS
- RNF128: located in, ISS
- CHP1: located in, ISS
- RUFY3: located in, ISS
- NRBP1: located in, ISS
- CCDC25: located in, ISS
- RNF34: located in, ISS
- ARL6IP1: located in, ISS
- STX12: located in, ISS
- MTMR7: located in, ISS
- TMEM41B: located in, ISS

endopeptidase Clp complex (cellular component, GO:0009368)
- CLPX: part of, ISS

endoplasmic reticulum (cellular component, GO:0005783)
- ZFYVE1: located in, ISS
- VMP1: located in, ISS
- ZDHHC6 (Palmitoyltransferase ZDHHC6): located in, ISS
- SRP54: located in, ISS
- ORMDL3: located in, ISS
- SEC23B (Protein transport protein Sec23B): located in, ISS
- DKFZp459A2126: located in, ISS
- SQSTM1: located in, ISS
- VAPA: located in, ISS
- PCK1: located in, ISS
- TRAPPC4: located in, ISS
- NOX4: located in, ISS
- CANX: located in, ISS
- PIP4K2C: located in, ISS
- PANX1: located in, ISS
- CREB3L2: located in, ISS
- SLC30A9: located in, ISS
- AGPAT4 (1-acyl-sn-glycerol-3-phosphate acyltransferase delta): located in, ISS
- ZFYVE27: located in, ISS
- LDAH: located in, ISS
- CHP1: located in, ISS
- PSEN1: located in, ISS
- RTN3: located in, ISS
- DKFZp459O1729: located in, ISS
- USP20: located in, ISS
- LYPLA1: located in, ISS
- RNF185: located in, ISS
- RPN2 (Dolichyl-diphosphooligosaccharide--protein glycosyltransferase subunit 2): located in, ISS
- PLOD3: located in, ISS
- Q5R7A0 (UPF0729 protein C18orf32 homolog): located in, ISS
- MAGT1 (Dolichyl-diphosphooligosaccharide--protein glycosyltransferase subunit MAGT1): located in, ISS
- ASB11: located in, ISS
- PTP4A1: located in, ISS
- DNAJB14: located in, ISS
- HACD2: located in, ISS
- HACD3: located in, ISS
- CHI3L1: located in, ISS
- RSAD2: located in, ISS
- GPAT4: located in, ISS
- HYAL3: located in, ISS
- PSMF1: located in, ISS
- UBE2G2: located in, ISS
- AGR2: located in, ISS
- PNLDC1: located in, ISS
- MAPKAP1: is active in, ISS
- NSG1: located in, ISS
- UBQLN1: located in, ISS
- P4HB (Protein disulfide-isomerase): located in, ISS
- MESD: located in, ISS
- ATL1: located in, ISS
- ZDHHC9: located in, ISS
- PLAAT3: located in, ISS
- CNIH4: located in, ISS
- GBA1: located in, ISS
- EXT1: located in, ISS
- RNF13: located in, ISS
- PRXL2B: located in, ISS (part of motor neuron; part of ventral root of spinal cord; part of glial cell; part of spinal cord; part of dorsal horn of spinal cord) PMID:18006499
- CPQ: located in, ISS
- GPR85 (Probable G protein-coupled receptor 85): located in, ISS
- HSD17B11 (Estradiol 17-beta-dehydrogenase 11): located in, ISS
- ARL6IP1: located in, ISS
- REEP4: located in, ISS
- ANGEL1: located in, ISS
- DKFZp469O2418: located in, ISS
- UFSP2: located in, ISS
- SUMF2 (Inactive C-alpha-formylglycine-generating enzyme 2): located in, ISS
- ECPAS: located in, ISS
- VMA12: located in, ISS
- LOXL2: located in, ISS
- GABARAPL1: located in, ISS
- HMGCR (3-hydroxy-3-methylglutaryl-coenzyme A reductase): located in, ISS
- DNAJB9: located in, ISS
- CNBP: located in, ISS
- PDCL3: located in, ISS
- SMIM14 (Small integral membrane protein 14): located in, ISS
- PDIA3 (Protein disulfide-isomerase A3): located in, ISS
- EMC2: located in, ISS
- SGPL1: located in, ISS

endoplasmic reticulum Sec complex (cellular component, GO:0031205)
- SEC61B (Protein transport protein Sec61 subunit beta): part of, ISS

endoplasmic reticulum exit site (cellular component, GO:0070971)
- SEC31A: located in, ISS
- SAR1A: is active in, ISS
- MPPE1: located in, ISS
- SEC23A: located in, ISS
- TMED5: located in, ISS

endoplasmic reticulum lumen (cellular component, GO:0005788)
- ERLEC1: located in, ISS
- HSP90B1: located in, ISS
- DNAJC10: located in, ISS
- PLOD3: located in, ISS
- HSPA5: located in, ISS
- P4HB: located in, ISS
- SUMF2: located in, ISS
- DNAJB9: located in, ISS
- MINPP1: located in, ISS; is active in, ISS
- PDIA3: located in, ISS
